protein phosphorylation (GO:0006468)
Caenorhabditis elegans, WormEnrichr library GO Biological Process AutoRIF Predicted zscore

Set type: genes predicted for the term from their co-expression with genes already linked to it

Genes (200):
ain-2, alg-2, ama-1, ani-1, apc-17, apx-1, arid-1, asd-1, athp-1, atm-1, attf-3, B0511.12, bet-1, bet-2, bltp-2, C09H10.5, C35E7.5, C50F2.2, capg-1, cbp-1, cbpl-1, ccr-4, cdc-25.2, cdt-2, ced-3,
ced-4, ced-9, chdp-1, citk-1, cmtr-1, cnk-1, cnt-2, csk-1, cul-2, cye-1, cyk-4, D1044.6, dip-2, dna-2, dock-11, dog-1, dpy-21, dpy-28, egl-27, egrh-3, emb-5, F13B12.6, F33E11.3, F41H10.3, F53H1.4,
F59E12.9, fcd-2, fcho-1, gei-4, gei-6, gld-4, gsox-1, gsp-2, hcp-1, hcp-4, hcp-6, him-1, hmp-1, hrpa-1, hrpr-1, hrpu-1, htz-1, icp-1, ifg-1, ing-3, inpp-4B, isw-1, jhdm-1, jmjd-2, K10C3.4,
kin-4, lat-1, lem-4, let-418, let-526, let-711, let-765, lex-1, lin-13, lin-36, lin-54, lin-66, M03C11.3, M106.2, mask-1, math-33, max-2, mbk-2, mcd-1, mcm-2, mel-11, mel-28, mep-1, mig-38, mrck-1,
mtm-10, mtm-3, nhl-2, nono-1, nos-3, npp-14, npp-3, npp-7, npp-8, nrd-1, ntl-9, nurf-1, par-2, par-3, pbrm-1, pcf-11, pcmd-1, phf-10, picd-1, pig-1, pis-1, pod-1, pola-1, pole-1, ppm-1.D,
pqe-1, pqn-20, pqn-59, pqn-87, pup-2, pygo-1, R10E4.11, rbm-12, rbm-26, rga-3, rga-4, rha-1, rin-1, rnp-8, sam-10, scc-1, scc-2, scc-3, set-16, sftb-1, sftb-2, smc-3, smc-4, snrp-200, sop-3,
spat-3, spk-1, spr-5, spt-5, src-1, ssl-1, sup-17, sur-2, swsn-1, swsn-4, swsn-7, T19B4.5, T26A8.4, taf-2, taf-6.2, tam-1, tbc-20, tebp-1, tim-1, tlk-1, top-2, tpxl-1, tres-1, tsct-2, ubxn-3,
unc-40, unc-71, unc-84, usp-48, vab-1, vbh-1, vps-15, W04A8.6, W09G3.6, wee-1.3, wnk-1, wwp-1, xpo-1, Y105E8A.14, Y34D9A.7, Y41D4B.4, Y48G1C.8, Y50D7A.8, Y53F4B.9, Y57A10A.31, Y75B8A.8, Y77E11A.7, Y79H2A.3, zen-4, zyg-9
